Organism: Gallus gallus
Source: Gene Ontology annotations
Aspect: biological process
Evidence codes: IEA electronic annotation

Genes annotated directly (1):
- NMT1 (N-myristoyltransferase 1): involved in, IEA

Further genes annotated to more specific terms (39):
CYP17A1, COQ9, NDUFA9, HAGHL, COQ6, TPI1, COQ4, AKR1A1, BDH1A, NQO1, PNKD, CYP1A2, PDSS1, AIFM2, LOC121106449, PDDC1, COQ2, UBIAD1, PARK7, COQ7, EDNRB, NQO2, COQ8A, HAGH, CYP1A1,
CYP11A1, CYP21A1, COQ5, VKORC1L1, CBR3, CACNA1H, RTN4IP1, CYP24A1, SRD5A2, CYP27A1, COQ3, VKORC1, CYP27C1, CYP46A1

GO term: ketone metabolic process
The chemical reactions and pathways involving any of a class of organic compounds that contain the carbonyl group, CO, and in which the carbonyl group is bonded only to carbon atoms, as carried out by individual cells. The general formula for a ketone is RCOR, where R and R are alkyl or aryl groups.
Identifier: GO:0042180
Synonyms: ketone metabolism
Parent terms: is a metabolic process
Child terms with annotated genes: menaquinone metabolic process (1); methylglyoxal metabolic process (6); aldosterone metabolic process (2); cortisol metabolic process (7); ketone biosynthetic process (18); ketone catabolic process (7); vitamin K metabolic process (6); progesterone metabolic process (5); daunorubicin metabolic process (1); doxorubicin metabolic process (1); quinone metabolic process (15)
